Gene list: TG(16:1(9Z)/22:4(7Z,10Z,13Z,16Z)/22:5(7Z,10Z,13Z,16Z,19Z))
Species: Homo sapiens
Database: Harmonizome dataset HMDB Metabolites of Enzymes
Link: http://www.hmdb.ca/metabolites/HMDB48894
Set type: metabolite
Association: protein-metabolite associations by manual literature curation
Measurement: association by literature curation

Genes (34):
APOA1 APOA4 APOA5 APOB APOC3 APOE CD36 CEL CES1 CETP CPT1A CPT1B CPT2 DGAT1 DGAT2 LIPA LIPC LIPE LIPF LIPG LPL MGLL MOGAT1 MOGAT2 MOGAT3
MTTP P4HB PLB1 PNLIP PNLIPRP1 PNLIPRP2 PNPLA3 PNPLA4 SLC27A1
